# hypopharyngeal squamous cell carcinoma cell line

Organism: Homo sapiens
Source: Harmonizome dataset TISSUES Text-mining Tissue Protein Expression Evidence Scores
Set type: tissue
Association: protein-tissue associations from automated text-mining of biomedical literature
Measurement: association by text-mining

Genes (94):
GPR65 PI16 EIF4A1 PRKAA2 USP22 USP4 IFIT3 FPGS MMP8 WWP1 EGFR HNRNPL CASP3 TNFRSF10B AKT1 SLC43A2 TWIST1 RND3 SKP2 CDC25C PLK1 AATF LAMC2 MIR31 HSF2
CCNB1 IFIT1 CA9 TNFRSF10A MTAP MMP9 ABCG2 CDKN1A PLK2 BAX PRKDC MCRIP2 MIR210 CDH1 TP53 ABCB1 GART LSS HSP90AB1 IFITM1 AK6 TXNRD1 TRPM7 SPAM1 FDFT1
BIRC5 UROD HIF1A LGALS1 HRAS H2AX RIPK1 CFB MTDH DHFR MAP1LC3B TNPO3 TYMS FDPS C1R MMP2 DLL4 NTSR1 HMBS C1S ATM SRSF1 CDH2 CAV1 AXL
CTTN CDK4 CDKN1C MTOR MAPK3 MMP3 CAT ATG5 BMP6 ITGA6 XRCC6 TNFSF10 NRAS ILK EEF2 CD44 TGFBR1 CHEK1 EPCAM
